# Silybin CTD 00003999

Organism: Homo sapiens
Source: Enrichr library DSigDB
Set type: genes related to a drug: targets, kinase assay hits, perturbation signatures and literature links
Resource: http://tanlab.ucdenver.edu/DSigDB/DSigDBv1.0/

Genes (66):
ABCB11 ABCC1 ABCC4 ABCC5 ABCG2 AHR AKR1C3 ALB ALDH1A1 ATM BAX BCL2 BID BIRC5 CA9 CASP2 CASP3 CASP8 CASP9 CAT CDKN1A CHEK2 CTSB CXCL8 CYP2C9
CYP3A4 DDIT3 EGR1 EHMT2 ESR1 ESR2 F2 GDF15 GFER GMNN GSR H2AX HMOX1 HSD17B10 HSPB1 IFNG LYPLA1 LYPLA2 MAPK8 MAPK9 MGMT MMP14 MMP2 MMP9 MRGPRX1
NFE2L2 NQO1 PARP1 PLAU PTGER2 SLC16A1 TDP1 TNF TNFRSF10B TP53 UGT1A UGT1A1 UGT1A6 UGT1A9 UGT2B15 UGT2B7
